# ZNF536

Organism: Homo sapiens
Source: miEAA, NPInter mature

microRNAs (36):
hsa-miR-380-3p, hsa-miR-568, hsa-miR-181d-5p, hsa-miR-320e, hsa-miR-466, hsa-miR-3131, hsa-miR-26a-1-3p, hsa-miR-4270, hsa-miR-505-3p, hsa-miR-145-3p, hsa-miR-323b-3p, hsa-miR-2114-3p, hsa-miR-3183, hsa-miR-603, hsa-miR-421, hsa-miR-1284, hsa-miR-329-3p, hsa-miR-942-5p, hsa-miR-4262, hsa-miR-22-3p, hsa-miR-181a-3p, hsa-miR-192-3p, hsa-miR-509-3p, hsa-miR-4272, hsa-miR-181c-3p,
hsa-miR-223-3p, hsa-miR-377-3p, hsa-miR-1183, hsa-miR-198, hsa-miR-1305, hsa-miR-2117, hsa-miR-362-3p, hsa-miR-611, hsa-miR-944, hsa-miR-181b-5p, hsa-miR-488-3p
